# Rinl

Organism: Mus musculus
Source: miEAA, miRTarBase mature

microRNAs (8):
- mmu-miR-126a-5p
- mmu-miR-1306-5p
- mmu-miR-151-5p
- mmu-miR-325-3p
- mmu-miR-339-5p
- mmu-miR-431-5p
- mmu-miR-665-3p
- mmu-miR-669e-5p
